Organism: Caenorhabditis elegans
Source: Alliance of Genome Resources curated wild-type expression

Genes expressed here (1):
- cdc-25.4 (M-phase inducer phosphatase): (Nematoda Life Stage, in situ reporter) PMID:27770028

Further genes annotated to more specific terms (34):
unc-17, enpp-1, eat-4, cil-7, sid-2, pkd-2, tba-6, rig-6, mab-21, ttll-11, egl-46, cwp-5, unc-130, osm-9, nphp-1, mcm-3, unc-7, ccpp-1, atp-2, osm-6, daf-19, klp-6, stam-1, cysl-1, mapk-15,
pros-1, flp-5, cho-1, lov-1, nphp-4, avr-14, dop-2, nlp-8, nphp-2

Structure: hook sensillum
sensory organ of male hook.
Identifier: WBbt:0006930
Parent terms: is a male-specific anatomical entity; is a sensillum
Child terms with annotated genes: HO neuron (34)
